GO term: cobalamin binding
Species: Canis lupus familiaris
Database: Gene Ontology annotations
Description: Binding to cobalamin (vitamin B12), a water-soluble vitamin characterized by possession of a corrin nucleus containing a cobalt atom.
Identifier: GO:0031419
Synonyms: vitamin B12 binding
Parent terms: is a vitamin binding; is a tetrapyrrole binding; is a heterocyclic compound binding
Aspect: molecular function
Evidence codes: IBA biological aspect of ancestor; IEA electronic annotation

Genes annotated directly (2):
- MMAB (metabolism of cobalamin associated B): enables, IEA
- MTR (5-methyltetrahydrofolate-homocysteine methyltransferase): enables, IEA

Genes annotated directly: enables, IEA; IBA (4):
CBLIF, LOC119878488, MMUT, TCN2
